Relations of Homo sapiens ADAMTSL5 in curated interaction databases, through Pathway Commons

ADAMTSL5 interacts with ADAMTSL4 (IntAct/BioGRID) [PMID 25416956]; CYSRT1 (IntAct/BioGRID) [PMID 32296183]; ELAVL1 (BioGRID) [PMID 19322201]; FBN1 (IntAct) [PMID 23010571]; FBN2 (IntAct) [PMID 23010571]; FHL5 (IntAct/BioGRID) [PMID 32296183]; KRTAP10-3 (BioGRID) [PMID 25416956]; KRTAP5-9 (IntAct/BioGRID) [PMID 32296183]; NOTCH2NLA (IntAct/BioGRID) [PMID 25416956]; TOP3B (BioGRID) [PMID 35748872].